Set: Abnormal Sex Determination
Species: Homo sapiens
Database: Harmonizome dataset DisGeNET Gene-Disease Associations
Description: Anomaly of primary or secondary sexual development or characteristics. (Human Phenotype Ontology, HP_0012244)
Link: https://www.disgenet.org/browser/0/1/0/C4022996
Set type: disease
Association: gene-disease associations curated from genetic association studies
Measurement: genetic association by data aggregation from genome-wide association and other genetic association studies

Genes (15):
- CYB5A (cytochrome b5 type A)
- CYP17A1 (cytochrome P450 family 17 subfamily A member 1)
- DMRT3 (doublesex and mab-3 related transcription factor 3)
- GATA4 (GATA binding protein 4)
- HSD3B2 (hydroxy-delta-5-steroid dehydrogenase, 3 beta- and steroid delta-isomerase 2)
- MAP3K1 (mitogen-activated protein kinase kinase kinase 1)
- NR0B1 (nuclear receptor subfamily 0 group B member 1)
- NR5A1 (nuclear receptor subfamily 5 group A member 1)
- POR (cytochrome p450 oxidoreductase)
- SOX9 (SRY-box transcription factor 9)
- SRY (sex determining region Y)
- VAMP7 (vesicle associated membrane protein 7)
- WT1 (WT1 transcription factor)
- WWOX (WW domain containing oxidoreductase)
- ZFPM2 (zinc finger protein, FOG family member 2)
